Organism: Homo sapiens
Source: Harmonizome dataset GO Biological Process Annotations 2025
Set type: biological process
Association: gene-biological process associations from curated gene annotations
Measurement: association by literature curation

Genes (11):
- AGPS (alkylglycerone phosphate synthase)
- CHPT1 (choline phosphotransferase 1)
- DHRS7B (dehydrogenase/reductase 7B)
- FAR1 (fatty acyl-CoA reductase 1)
- GNPAT (glyceronephosphate O-acyltransferase)
- LPCAT2 (lysophosphatidylcholine acyltransferase 2)
- PEDS1 (plasmanylethanolamine desaturase 1)
- PEX7 (peroxisomal biogenesis factor 7)
- PLA2G4A (phospholipase A2 group IVA)
- PLA2G4C (phospholipase A2 group IVC)
- SELENOI (selenoprotein I)

Gene set: ether lipid biosynthetic process
The chemical reactions and pathways resulting in the formation of ether lipids, lipids that contain (normally) one lipid alcohol in ether linkage to one of the carbon atoms (normally C-1) of glycerol. (Gene Ontology, GO_0008611)
Link: http://amigo.geneontology.org/amigo/term/GO:0008611
